Organism: Homo sapiens
Source: Harmonizome dataset GeneRIF Biological Term Annotations
Set type: biological term
Association: gene-biological term associations from literature-supported statements describing functions of genes
Measurement: association by literature curation

Genes (23):
ABCC1 FUT8 PIK3CA E2F1 ABCG2 TP53 ABCB1 NME1 ESR1 EGR1 MGAT5 VCAN FOXM1 MGAT4A ATM MAPK14 PGR TOP2A ID1 ERBB2 TIMP1 SFN MGAT4B

Gene set: epirubicin
